benign familial infantile seizures 3
Saccharomyces cerevisiae S288C, Alliance of Genome Resources disease annotations

A benign familial infantile epilepsy that is characterized by afebrile partial complex or generalized tonic-clonic seizures occurring between 3 and 12 months of age with a good response to medication and no neurologic sequelae and that has material basis in mutations in the SCN2A gene on chromosome 2q24.

Identifier: DOID:0081116
Synonyms: benign familial infantile convulsions 3; benign familial neonatal convulsions 3; benign familial neonatal-infantile seizures; benign neonatal epilepsy, 3; BFIC3; BFIS3
Parent terms: is a autosomal dominant disease; is a benign familial infantile epilepsy
Evidence codes: IEA electronic annotation

Associated genes (1):
- CCH1 (calcium channel protein CCH1): implicated via orthology, IEA based on SCN2A (Hsa)
